Organism: Homo sapiens
Source: Enrichr library Rare Diseases GeneRIF ARCHS4 Predictions
Set type: genes associated with a disease
Resource: https://www.ncbi.nlm.nih.gov/gene/about-generif

Genes (200):
ABLIM1, AC013461.1, ACADVL, ACO2, ACTN2, ADCY5, ADCY6, ADPRHL1, ALPK2, ALPK3, ANKRD1, ANKRD2, APOBEC2, ARHGAP31, ARHGEF10L, ASB10, ASB2, ATP2A2, C10orf71, C14orf180, CACNA1C, CAND2, CASQ2, CAST, CDC42BPB,
CH17-472G23.4, CKM, CKMT2, CLIC5, CMYA5, COQ8A, CORO6, COX6A2, CPT1B, CSDC2, CSRP3, CTNNA3, CYP2J2, DCAF6, DES, DHRS7C, DUSP3, ENO3, EPAS1, ESRRA, FABP3, FBXO40, FHL1, FHL2, FHOD3,
FILIP1, FITM1, FXYD1, FYCO1, GASK1B, GPD1L, GSN, GYS1, HADHB, HHATL, HRC, HSPB2-C11orf52, HSPB3, HSPB6, HSPB7, HSPB8, ITGA7, ITGB1BP2, JPH2, KANK2, KCNIP2, KIF13A, KIF1C, KLF9, KLHL31,
KLHL38, LAMA2, LAMB2, LDB3, LDHD, LIMS2, LMOD2, LRRC14B, LRRC2, LRRC39, MAP4, MAPKAPK2, MB, MEF2A, MFN2, MLIP, MRAS, MYBPC3, MYH6, MYH7, MYH7B, MYL3, MYL4, MYL7, MYL9,
MYO18A, MYO18B, MYOCD, MYOM1, MYOM2, MYOM3, MYOZ2, MYPN, MYZAP, NEBL, NEXN, NFE2L1, NKX2-5, NMRK2, NPY6RP, NRAP, NUCB1, OBSCN, OGDH, OPTN, PACSIN3, PALLD, PALM2AKAP2, PDE4DIP, PDLIM3,
PDLIM5, PEBP4, PERM1, PGAM2, PGM5, PKP2, PLEKHM2, PLN, PLPP7, POPDC1, POPDC2, PPP1R12B, PPP1R12C, PPP1R3A, PPP1R3C, PRKACA, PRSS42P, PRSS44P, PTP4A3, PTPRM, RBM24, RHOQ, RP11-415I12.2, RPL3L, RRAD,
RYR2, S100A1, SAMD4A, SCN5A, SGCA, SGCG, SH3RF2, SLC12A4, SLC25A4, SLC41A1, SLC4A3, SMCO1, SMPX, SMYD1, SNTA1, SORBS1, SORBS2, SPEG, SPHKAP, SRL, STYXL2, SVIL, SYNM, SYNPO, SYNPO2L,
TACC2, TBX5, TCAP, TECRL, TNNC1, TNNI3, TNNI3K, TNNT2, TNS1, TNS2, TOM1L2, TPCN1, TRDN, TRIM54, TRIM63, TRIP10, TSPAN9, TTN, TXLNB, UNC45B, USP13, WI2-1896O14.1, XIRP1, XIRP2, ZBTB47

Gene set: Single ventricular heart
